Long QT syndrome 4
Homo sapiens, Enrichr library Rare Diseases AutoRIF ARCHS4 Predictions

Set type: genes associated with a disease
Resource: https://amp.pharm.mssm.edu/geneshot/

Genes (200):
ABLIM2, AC013461.1, ACO2, ACTN2, ADAM11, ADCY5, ADPRHL1, ADSS1, AKAP6, ALPK3, APOBEC2, ASB10, ATP1A2, ATP1A3, ATP2A2, ATP2B2, BIN1, BSN, C10orf71, CACNA1S, CACNB1, CAMK2A, CAMK2B, CAMTA2, CAND2,
CAP2, CASQ1, CASQ2, CH17-472G23.4, CKM, CKMT2, CLCN4, CLIC5, CMYA5, COBL, COQ8A, CORO6, COX6A2, CRAT, CRY2, CSRP3, CTIF, CTNNA3, CYP2J2, DAB2IP, DCAF6, DES, DHRS7C, DIRAS1, DLG4,
DNAJB2, DNM1, DUSP3, ENO3, FABP3, FAIM2, FBXO40, FHL1, FHOD3, FITM1, FXYD1, FYCO1, GABARAPL1, GAS7, GNAO1, GOT1, GPD1L, HHATL, HJV, HRC, HSPB6, HSPB7, HSPB8, JPH2, KCNIP2,
KCNJ12, KCNJ9, KCNT1, KIAA0513, KIF1C, KIF5A, KLHL31, KLHL38, KLHL41, LDB3, LDHD, LMOD2, LRRC14B, LRRC2, LRRC39, LYNX1, MAOB, MAP1A, MAP4, MAPRE3, MB, MCF2L, MFN2, MLIP, MRAS,
MTURN, MYADML2, MYH7, MYL3, MYO18A, MYO18B, MYOM1, MYOM2, MYOM3, MYOZ1, MYOZ2, MYPN, MYZAP, NCDN, NDRG2, NDRG4, NEBL, NFE2L1, NPY6RP, NRAP, OBSCN, OGDH, OPTN, PDE4DIP, PDLIM3,
PDLIM5, PEBP4, PERM1, PFKM, PGAM2, PHYHIP, PINK1, PKD1, PLN, PLPP7, POPDC2, PPFIA4, PPP1R12B, PPP1R3A, PPP1R3C, PRKACA, PTP4A3, PYGM, RBFOX1, RBM24, RCAN2, RPL3L, RYR2, S100A1, SCN1B,
SCN2B, SEMA6C, SEPTIN5, SGCA, SGCG, SHISA4, SLC12A5, SLC25A23, SLC25A4, SLC41A1, SLC4A3, SLN, SMCO1, SMPX, SMTNL2, SMYD1, SNAP25, SNTA1, SORBS1, SPEG, SPHKAP, SPTBN4, SRL, STX1B, STXBP1,
STYXL2, SVIL, SYNM, SYNPO, SYNPO2L, SYPL2, TACC2, TCAP, TCEA3, TEF, THRA, TMEM38A, TNNC1, TOM1L2, TPPP, TRDN, TRIM54, TSPAN9, TTN, TXLNB, UNC45B, WNK2, XIRP1, XIRP2, ZBTB47
